Agyria pachygyria polymicrogyria
Homo sapiens, Enrichr library Rare Diseases GeneRIF Gene Lists

Set type: genes associated with a disease
Resource: https://www.ncbi.nlm.nih.gov/gene/about-generif

Genes (12):
TUBB ADGRG1 WDR62 TUBA8 TUBB2B PAFAH1B1 RTTN TUBA1A EMX2 KIF5C TUBB2A FKRP
